Organism: Sus scrofa
Source: Gene Ontology annotations
Aspect: biological process
Evidence codes: IBA biological aspect of ancestor; IEA electronic annotation; ISS sequence or structural similarity

Genes annotated directly (4):
- ANXA1 (annexin A1): involved in, IEA; ISS
- KIT (KIT proto-oncogene, receptor tyrosine kinase): involved in, ISS
- RAP2B (RAP2B, member of RAS oncogene family): involved in, ISS
- RHOA (ras homolog family member A): involved in, ISS; IEA

Genes annotated directly: involved in, IBA (50):
- A0A8W4FE76
- ACAP1 (ArfGAP with coiled-coil, ankyrin repeat and PH domains 1)
- ACAP2 (ArfGAP with coiled-coil, ankyrin repeat and PH domains 2)
- ACAP3 (ArfGAP with coiled-coil, ankyrin repeat and PH domains 3)
- ACTN2 (actinin alpha 2)
- ACTN3 (actinin alpha 3)
- AMOT (angiomotin)
- AMOTL1 (angiomotin like 1)
- AMOTL2 (angiomotin like 2)
- ARHGEF17 (Rho guanine nucleotide exchange factor 17)
- CAPZA1 (capping actin protein of muscle Z-line subunit alpha 1)
- CAPZA2 (capping actin protein of muscle Z-line subunit alpha 2)
- CAPZA3 (capping actin protein of muscle Z-line subunit alpha 3)
- DLC1 (DLC1 Rho GTPase activating protein)
- EHBP1 (EH domain binding protein 1)
- EHBP1L1 (EH domain binding protein 1 like 1)
- LIMK1 (LIM domain kinase 1)
- LIMK2 (LIM domain kinase 2)
- LIX1 (limb and CNS expressed 1)
- LIX1L (limb and CNS expressed 1 like)
- LOC110258364
- MICAL2 (microtubule associated monooxygenase, calponin and LIM domain containing 2)
- MICAL3 (microtubule associated monooxygenase, calponin and LIM domain containing 3)
- MICALL1 (MICAL like 1)
- MINK1 (misshapen like kinase 1)
- OPHN1 (oligophrenin 1)
- PDLIM1 (PDZ and LIM domain 1)
- PDLIM2 (PDZ and LIM domain 2)
- PDLIM3 (PDZ and LIM domain 3)
- PDLIM5 (PDZ and LIM domain 5)
- PDLIM7 (PDZ and LIM domain 7)
- PHACTR2 (phosphatase and actin regulator 2)
- PHACTR3 (phosphatase and actin regulator 3)
- PLEK (pleckstrin)
- SPECC1 (sperm antigen with calponin homology and coiled-coil domains 1)
- SPECC1L (sperm antigen with calponin homology and coiled-coil domains 1 like)
- SPTAN1 (spectrin alpha, non-erythrocytic 1)
- SPTB (spectrin beta, erythrocytic)
- SPTBN2 (spectrin beta, non-erythrocytic 2)
- SPTBN4 (spectrin beta, non-erythrocytic 4)
- SPTBN5 (spectrin beta, non-erythrocytic 5)
- SSH2 (slingshot protein phosphatase 2)
- SSH3 (slingshot protein phosphatase 3)
- STARD8 (StAR related lipid transfer domain containing 8)
- TESK1 (testis associated actin remodelling kinase 1)
- TESK2 (testis associated actin remodelling kinase 2)
- THSD7A (thrombospondin type 1 domain containing 7A)
- THSD7B (thrombospondin type 1 domain containing 7B)
- TLN1 (talin 1)
- TLN2 (talin 2)

Genes annotated directly: involved in, IEA (79):
A0A8W4FEZ7, ABL1, ABRA, ADD2, ASB2, AVIL, BRSK2, CAPZB, CDC42, CDC42BPA, CDC42EP2, CORO1A, CRK, CXADR, DAAM1, DAAM2, DIAPH1, DIAPH2, DIAPH3, DMTN, DOCK2, EZR, FARP2, FER, FGD1,
FGF10, FGF7, FHDC1, FHOD1, FHOD3, FLNA, FLNB, FLNC, FMN1, FMN2, FMNL1, FMNL2, FMNL3, FOXJ1, GAS2L3, GRID2IP, HMCN1, INF2, INSRR, KANK1, LOC102159063, MKLN1, MRTFA, MYH9, NF2,
NPHS2, NUAK2, PACSIN2, PARVA, PDCL3, PFN1, PFN2, PFN3, PIP5K1A, POF1B, PTK7, PTPN1, RAC3, RAP2A, RHOJ, RHOQ, ROCK1, ROCK2, S1PR1, S1PR2, SPIRE1, SPIRE2, SRF, TAOK2, TBCK,
TNIK, TYROBP, VIL1, XIRP2

Genes annotated directly: involved in, IEA; IBA (6):
- PARVG (parvin gamma)
- WASF3 (WASP family member 3)
- WASF2 (WASP family member 2)
- PARVB (parvin beta)
- LOC110256054
- WASF1 (WASP family member 1)

Genes annotated directly: involved in, IBA; IEA (7):
- MICALL2 (MICAL like 2)
- PDLIM4 (PDZ and LIM domain 4)
- PHACTR4 (phosphatase and actin regulator 4)
- PLEK2 (pleckstrin 2)
- SPTA1 (spectrin alpha, erythrocytic 1)
- SPTBN1 (spectrin beta, non-erythrocytic 1)
- SSH1 (slingshot protein phosphatase 1)

Further genes annotated to more specific terms (214):
CAP2, WASHC3, JMY, PDGFRB, FAM171A1, WASL, ARPC3, SHROOM2, TRPV4, MYO1D, MARCKSL1, ELMO2, TNFAIP1, SH3KBP1, ARRB1, LUZP1, RHOH, CDC42BPB, RND3, RFLNB, SH3BP1, FSCN3, CNN3, CUL3, MYPN,
TPM1, ARPC5L, KPTN, ARF6, CASQ1, IQGAP3, SRC, CSRP2, F11R, ARHGAP6, LMOD2, ITGB5, CORO7, KCTD13, TPM4, GAS2, NEB, Z4YP56, CORO2B, MAD2L2, ARPC5, TWF2, NRAP, GHSR, SIX4,
RND2, ACTE1, WASHC1, TPM2, TTC17, LIMA1, CATIP, EPS8, LMOD1, ACTR2, PHACTR1, FSCN2, HIP1R, CD2AP, GSN, IQGAP1, MYO5B, TMOD4, EPB41L4B, ACTL8, RACGAP1, NEURL2, MYH11, ELMO3, KCNC3,
ERMN, TNNT1, BAIAP2L1, F1RSX1, BRK1, AQP2, CAPG, MYO1C, ACTB, KLHL41, CDC42BPG, RTKN, CFLAR, RFLNA, RAC2, MYO1F, CNN1, CORO6, VILL, FRMD4B, TMOD1, ARHGEF2, SHROOM4, ARHGAP25, AIF1,
PROX1, MYO1H, VASP, MYO1A, SHROOM1, CGNL1, DSTN, SRCIN1, MYBPC2, SAMD14, RHOV, MYO1B, KASH5, MYO5C, MYO6, RND1, ZYX, ACTBL2, MYOM2, MYO7A, HCLS1, KRT8, CSRP1, MYO18A, DNM2,
MICAL1, SVIL, INPPL1, GAS2L2, PLS3, HIP1, WHAMM, EFHD2, CNN2, CAPN3, PDGFRA, LIMCH1, MISP, ESPNL, NEBL, TMSB4X, ARPC1B, A0A286ZN10, CSRP3, PLS1, CAP1, MYO1E, ALKBH4, RHOF, WAS,
CARMIL1, EPB41, MYBPC1, EPB41L1, KRT19, CASQ2, AQP1, ARPC1A, MYOM1, TMSB15A, LCP1, WIPF3, MYOZ3, RHOD, FAM3D, BAIAP2L2, MYOZ1, MYL9, TPM3, DBNL, CFL2, MARCKS, TNNT2, EVL, A0A8D0NJI6,
CORO2A, A0A287BRC5, ACTR3, GAS2L1, MYLK3, ARHGAP35, TAGLN3, EPB41L2, MSRB1, MSRB2, MYBPC3, FLII, TAGLN2, TRIM27, SETD3, CFL1, MYO1G, TMOD2, GHRL, TMSB15C, TRPV3, ACTA1, ARPC2, PGM5, MYBPH,
RHOBTB1, LLGL2, PPP1R9B, MYO5A, RHOU, EMP2, SCIN, EPB41L3, ARHGAP36, TMSB10, FSCN1, IQGAP2, CORO1C, MYOM3

GO term: actin cytoskeleton organization
A process that is carried out at the cellular level which results in the assembly, arrangement of constituent parts, or disassembly of cytoskeletal structures comprising actin filaments and their associated proteins.
Identifier: GO:0030036
Synonyms: actin cytoskeleton organisation
Parent terms: is a cytoskeleton organization; is a actin filament-based process
Child terms with annotated genes: actin filament organization (184); cortical actin cytoskeleton organization (19); establishment or maintenance of actin cytoskeleton polarity (3); actomyosin structure organization (73); postsynaptic actin cytoskeleton organization (9); presynaptic actin cytoskeleton organization (2)
